ARID4A
Homo sapiens, Harmonizome dataset NURSA Protein-Protein Interactions

AT rich interactive domain 4A (RBP1-like). The protein encoded by this gene is a ubiquitously expressed nuclear protein. It binds directly, with several other proteins, to retinoblastoma protein (pRB) which regulates cell proliferation. pRB represses transcription by recruiting the encoded protein. This protein, in turn, serves as a bridging molecule to recruit HDACs and, in addition, provides a second HDAC-independent repression function. The encoded protein possesses transcriptional repression activity. Multiple alternatively spliced transcripts have been observed for this gene, although not all transcript variants have been fully described. [provided by RefSeq, Jul 2008] (NCBI Entrez Gene Database, 5926)

Link: http://www.ncbi.nlm.nih.gov/gene/5926
Set type: interacting protein
Association: protein-protein associations by co-occurrence of proteins in complexes recovered using IP-MS
Measurement: protein complex by immuno-precipitation followed by mass spectrometry

Genes (6):
SIN3A, ARID4B, BRMS1, SUDS3, SAP130, FOXK2
